Organism: Sus scrofa
Source: Gene Ontology annotations
Aspect: biological process
Evidence codes: IEA electronic annotation; ISS sequence or structural similarity

Genes annotated directly (1):
- PDE2A (phosphodiesterase 2A): involved in, ISS

Genes annotated directly: involved in, IEA (7):
PDE3A, ADM, PTPRJ, FERMT2, DDAH1, RAMP2, SLIT2

Further genes annotated to more specific terms (1):
VEGFA

GO term: negative regulation of vascular permeability
Any process that reduces the extent to which blood vessels can be pervaded by fluid.
Identifier: GO:0043116
Synonyms: down regulation of vascular permeability; down-regulation of vascular permeability; downregulation of vascular permeability
Parent terms: is a regulation of vascular permeability
Child terms with annotated genes: negative regulation of blood-brain barrier permeability (1)
